iModulon: component 10 iModulon
Species: Staphylococcus aureus USA300
Database: iModulonDB, dataset staph_precise
Function: Purine Salvage
Category: Amino Acid and Nucleotide Metabolism
Overlap with the known regulon: precision 50%, recall 50%
Method: independent component analysis of an RNA expression compendium

Member genes:
- LAC_H_01575: LAC_H_01575
- xpT (USA300HOU_RS02055): xanthine phosphoribosyltransferase [Nucleotide transport and metabolism]
- pbuX (USA300HOU_RS02060): xanthine permease [Nucleotide transport and metabolism]
- oppB (USA300HOU_RS04890): peptide ABC transporter permease [Inorganic ion transport and metabolism]
